Organism: Rattus norvegicus
Source: Reactome, Enrichment Map gene sets
Note: members projected from human orthologs

Genes (9):
- Arhgdia (Rho GDP dissociation inhibitor alpha)
- Lingo1 (leucine rich repeat and Ig domain containing 1)
- Mag (myelin-associated glycoprotein)
- Mcf2 (MCF.2 cell line derived transforming sequence)
- Ngf (nerve growth factor)
- Ngfr (nerve growth factor receptor)
- Omg (oligodendrocyte-myelin glycoprotein)
- Rhoa (ras homolog family member A)
- Rtn4 (reticulon 4)

Pathway: p75NTR regulates axonogenesis
Identifier: 10184949
